Disease: contact dermatitis
Species: Mus musculus
Database: Alliance of Genome Resources disease annotations
Description: A type of acute or chronic skin reaction in which sensitivity is manifested by reactivity to materials or substances coming in contact with the skin. It may involve allergic or non-allergic mechanisms.
Identifier: DOID:2773
Synonyms: contact dermatitides; contact dermatitis/eczema; Contact Eczema; contact hypersensitivities; Contact Hypersensitivity; Contact Sensitivities
Parent terms: is a dermatitis; is a Eczematous Skin Diseases
Child terms with annotated genes: irritant dermatitis (1); allergic contact dermatitis (115); occupational dermatitis (3)
Evidence codes: IEA electronic annotation

Associated genes (13):
- Ifngr1 (interferon gamma receptor 1): implicated via orthology, IEA based on IFNGR1 (Hsa)
- Havcr2 (hepatitis A virus cellular receptor 2): implicated via orthology, IEA based on HAVCR2 (Hsa)
- Cd46 (CD46 antigen, complement regulatory protein): implicated via orthology, IEA based on CD46 (Hsa)
- Il4ra (interleukin 4 receptor, alpha): implicated via orthology, IEA based on IL4R (Hsa)
- Xrcc1 (X-ray repair complementing 1): implicated via orthology, IEA based on XRCC1 (Hsa)
- Cd80 (CD80 antigen): implicated via orthology, IEA based on CD80 (Hsa)
- Dock8 (dedicator of cytokinesis 8): implicated via orthology, IEA based on DOCK8 (Hsa)
- Spink5 (serine peptidase inhibitor, Kazal type 5): implicated via orthology, IEA based on SPINK5 (Hsa)
- Pcdh1 (protocadherin 1): implicated via orthology, IEA based on PCDH1 (Hsa)
- Il13 (interleukin 13): implicated via orthology, IEA based on IL13 (Hsa)
- Plau (plasminogen activator, urokinase): implicated via orthology, IEA based on PLAU (Hsa)
- Il18 (interleukin 18): implicated via orthology, IEA based on IL18 (Hsa)
- Stat4 (signal transducer and activator of transcription 4): implicated via orthology, IEA based on STAT4 (Hsa)

Further genes annotated to more specific terms (109):
- Mmp3 (matrix metallopeptidase 3)
- Phf11 (PHD finger protein 11)
- Tnfaip6 (tumor necrosis factor alpha induced protein 6)
- Fcgr3 (Fc receptor, IgG, low affinity III)
- Ccr1l1 (C-C motif chemokine receptor 1 like 1)
- Gstp2 (glutathione S-transferase, pi 2)
- Fcgr2b (Fc receptor, IgG, low affinity IIb)
- Ms4a2 (membrane-spanning 4-domains, subfamily A, member 2)
- Npsr1 (neuropeptide S receptor 1)
- Nod1 (nucleotide-binding oligomerization domain containing 1)
- Apoc1 (apolipoprotein C-I)
- Il18bp (interleukin 18 binding protein)
- Gstp3 (glutathione S-transferase pi 3)
- Casp1 (caspase 1)
- Il5 (interleukin 5)
- Tlr4 (toll-like receptor 4)
- Tlr8 (toll-like receptor 8)
- Cdsn (corneodesmosin)
- Ccl27b (C-C motif chemokine ligand 27b)
- Ccl27al (C-C motif chemokine ligand 27A like)
- F2 (coagulation factor II)
- Gstp1 (glutathione S-transferase, pi 1)
- Nfkbia (nuclear factor of kappa light polypeptide gene enhancer in B cells inhibitor, alpha)
- Ngf (nerve growth factor)
- Ccr3 (C-C motif chemokine receptor 3)
- Ear2 (eosinophil-associated, ribonuclease A family, member 2)
- Nat1 (N-acetyl transferase 1)
- Tnf (tumor necrosis factor)
- Phf11c (PHD finger protein 11C)
- Ear3 (eosinophil-associated, ribonuclease A family, member 3)
- Ccl20 (C-C motif chemokine ligand 20)
- Ccr1 (C-C motif chemokine receptor 1)
- Cx3cl1 (C-X3-C motif chemokine ligand 1)
- Mbl2 (mannose-binding lectin (protein C) 2)
- Phf11d (PHD finger protein 11D)
- Adam17 (a disintegrin and metallopeptidase domain 17)
- Ccl27a (C-C motif chemokine ligand 27A)
- Nat2 (N-acetyltransferase 2 (arylamine N-acetyltransferase))
- Ccr5 (C-C motif chemokine receptor 5)
- Shoc2 (Shoc2, leucine rich repeat scaffold protein)
- Apoe (apolipoprotein E)
- C3 (complement component 3)
- Cldn23 (claudin 23)
- Nfkbiz (nuclear factor of kappa light polypeptide gene enhancer in B cells inhibitor, zeta)
- Traf3ip2 (TRAF3 interacting protein 2)
- Ccl26 (C-C motif chemokine ligand 26)
- Wasl (WASP like actin nucleation promoting factor)
- Relb (Relb proto-oncogene, NFKB subunit)
- Il17a (interleukin 17A)
- Ctla4 (cytotoxic T-lymphocyte-associated protein 4)
- Il17f (interleukin 17F)
- Tlr7 (toll-like receptor 7)
- Gstm6 (glutathione S-transferase, mu 6)
- Vdr (vitamin D (1,25-dihydroxyvitamin D3) receptor)
- Trpv3 (transient receptor potential cation channel, subfamily V, member 3)
- Ear6 (eosinophil-associated, ribonuclease A family, member 6)
- Timd2 (T cell immunoglobulin and mucin domain containing 2)
- Ctse (cathepsin E)
- Casp8 (caspase 8)
- Nat3 (N-acetyltransferase 3)
- Il13ra1 (interleukin 13 receptor, alpha 1)
- Klk7 (kallikrein related-peptidase 7 (chymotryptic, stratum corneum))
- Il2 (interleukin 2)
- Ear1 (eosinophil-associated, ribonuclease A family, member 1)
- Il21r (interleukin 21 receptor)
- Rnase2b (ribonuclease, RNase A family, 2B (liver, eosinophil-derived neurotoxin))
- Cma1 (chymase 1, mast cell)
- Bdnf (brain derived neurotrophic factor)
- Tap2 (transporter 2, ATP-binding cassette, sub-family B (MDR/TAP))
- Noa (Naruto Otsuka atrichia)
- Il25 (interleukin 25)
- Mmp9 (matrix metallopeptidase 9)
- Tslp (thymic stromal lymphopoietin)
- Rnase2a (ribonuclease, RNase A family, 2A (liver, eosinophil-derived neurotoxin))
- Hnmt (histamine N-methyltransferase)
- Havcr1 (hepatitis A virus cellular receptor 1)
- Selp (selectin, platelet)
- Cldn1 (claudin 1)
- Timd6 (T cell immunoglobulin and mucin domain containing 6)
- Col6a5 (collagen, type VI, alpha 5)
- Tmem79 (transmembrane protein 79)
- Ntrk1 (neurotrophic tyrosine kinase, receptor, type 1)
- Phf11b (PHD finger protein 11B)
- Ifng (interferon gamma)
- Gstm3 (glutathione S-transferase, mu 3)
- Ccr2 (C-C motif chemokine receptor 2)
- Vegfa (vascular endothelial growth factor A)
- Kdr (kinase insert domain protein receptor)
- Ngfr (nerve growth factor receptor (TNFR superfamily, member 16))
- Il4 (interleukin 4)
- Cd40 (CD40 antigen)
- Ear10 (eosinophil-associated, ribonuclease A family, member 10)
- Sharpin (SHANK-associated RH domain interacting protein)
- Timd5 (T cell immunoglobulin and mucin domain containing 5)
- Timd4 (T cell immunoglobulin and mucin domain containing 4)
- Nr1i2 (nuclear receptor subfamily 1, group I, member 2)
- Il13ra2 (interleukin 13 receptor, alpha 2)
- Phf11a (PHD finger protein 11A)
- Gstm2 (glutathione S-transferase, mu 2)
- Gstt1 (glutathione S-transferase, theta 1)
- Ear14 (eosinophil-associated, ribonuclease A family, member 14)
- Gstm1 (glutathione S-transferase, mu 1)
- Ear4 (eosinophil-associated, ribonuclease A family, member 4)
- Tlr2 (toll-like receptor 2)
- Cx3cr1 (C-X3-C motif chemokine receptor 1)
- Stat6 (signal transducer and activator of transcription 6)
- Flg (filaggrin)
- Flt1 (FMS-like tyrosine kinase 1)
- Tgfb1 (transforming growth factor, beta 1)
